Cervical Squamous Intraepithelial Neoplasia
Homo sapiens, Harmonizome dataset DisGeNET Gene-Disease Associations

Link: https://www.disgenet.org/browser/0/1/0/C1332922
Set type: disease
Association: gene-disease associations curated from genetic association studies
Measurement: genetic association by data aggregation from genome-wide association and other genetic association studies

Genes (111):
ABCB6, MT-CO2, DAXX, SULT1A1, HSPB3, MAP2K5, PDXP, SOD1, TAFA4, SLC22A2, APC, LAMA3, OR10A4, TLR2, MMP1, CABIN1, KRT7, IL1B, PDE5A, TLR4, EGFR, ADSS1, ST8SIA4, CDKN2A, RAPGEF5,
ACE, HLA-DQB1, MICB, NFE2L2, HSPB1, IL10, CADM1, GABPA, LCN2, TGFB1, NRK, NME1, GDF15, FBXW7, HIF1A, HMGB1, NT5E, KRT14, MYC, MET, MLH1, MMP2, RBP4, HRAS, FGF23,
HSPB2, ERBB2, FN1, VEGFA, IL7, FHIT, CYP1A1, GLP1R, BUB1, S100A9, PPARGC1A, ANXA2, KLRC4-KLRK1, FGF21, NLRP1, KLRK1, SERPINC1, CFLAR, KDM4B, SERPINA5, TP53, POLR2D, PGR, TNF, TFPI,
ALB, MTHFR, MBD2, CCR2, SIRT1, CRP, SLC2A1, ACSL1, PTGS2, CENPA, MAL, CA9, GSTM1, TAP1, PCNA, EXT1, ACVR2A, VIP, XK, IL9R, CAT, REN, IGF2, CXCL8, CSF3,
STING1, CST3, CASP3, HAVCR1, SERPINB2, ENTPD1, LAMB2, MEST, CENPH, FOXO1, POU2F2
